NCIH1836
Homo sapiens, Harmonizome dataset CCLE Cell Line Gene Mutation Profiles

disease: carcinoma; classic small cell lung cancer (Cell Line Ontology, CLO_0008022)

Set type: cell line
Association: gene-cell line associations by mutation of gene in cell line
Measurement: gene mutation by hybrid capture sequencing

Genes (118):
ABL2 ACVR1 ADAM17 ADAM18 ADAM28 ADAM32 ADGRG4 AKAP12 AKAP4 ALK ALPK2 APC AR ATR BCL3 BCR BRIP1 CACNB2 CAMK2A CDK12 CDK15 CDK18 CEP43 CLTCL1 CNTN6
COL14A1 CSMD3 CUBN CYLD CYP27B1 DDB2 EDN1 EP300 EPHA6 EPHA7 ERBB4 ERCC4 ERN2 ETV1 EXT1 FANCI FBN1 FGFR3 FLI1 FLT3 FMN2 FN1 GMPS GRIA3 GUCY2C
HBD HIF1A ILK ING1 ITPR2 KLK7 LATS1 LRP1B LRRK2 MAF MAML2 MAML3 MAP2K6 MAP3K1 MAP3K14 MAP3K6 MAPKAPK3 MAPKBP1 MCM3AP-AS1 MINK1 MSH3 MUSK MYO3A NACA NAV3
NCAM1 NEK9 NFATC1 NLRP3 NOTCH4 NPR1 NR1H2 NTRK3 NTSR1 NUP214 PAK4 PAX3 PCDH15 PDE4DIP PDGFB PDGFRA PIK3C2G PMS1 PRDM16 PREX2 PRKDC PRKG1 RECQL4 RGS22 RIF1
ROBO1 RPN1 RPS6KA5 SIRT1 SLC14A1 SLC6A8 SMG1 SPTAN1 TAF1 TENM1 TP53 TRIB2 TRPS1 TSC2 TTN VEGFC WLS ZFP69B
